Cell type: CD4+ T cell, Breast
Species: Mus musculus
Database: CellMarker 2.0
Cell Ontology: CL:0000624
Papers: Aging-Associated Alterations in Mammary Epithelia and Stroma Revealed by Single-Cell RNA Sequencing. Cell reports 2020 (PMID 33378681)
Tissue: Breast
Condition: normal

Marker genes (1):
- Cd4 (CD4 antigen): experiment (PMID 33378681)
